Organism: Homo sapiens
Source: Harmonizome dataset PFOCR Pathway Figure Associations 2024
Set type: pathway
Association: protein-pathway associations extracted from figures in published literature
Measurement: association by literature curation

Genes (14):
- ACTB (actin beta)
- APOA1 (apolipoprotein A1)
- AR (androgen receptor)
- ESR1 (estrogen receptor 1)
- FOS (Fos proto-oncogene, AP-1 transcription factor subunit)
- GAPDH (glyceraldehyde-3-phosphate dehydrogenase)
- GPT (glutamic--pyruvic transaminase)
- HDAC1 (histone deacetylase 1)
- INS (insulin)
- MYC (MYC proto-oncogene, bHLH transcription factor)
- PNPO (pyridoxamine 5'-phosphate oxidase)
- PPARA (peroxisome proliferator activated receptor alpha)
- SORBS2 (sorbin and SH3 domain containing 2)
- TH (tyrosine hydroxylase)

Gene set: PMC3222593__F2
Pathway Studio® (Ariadne Genomics) was used to identify known relationships among human homologues of the genes identified as differentially regulated by ANOVA (Pathway Figure Optical Character Recognition, )
Study: PMC3222593
Link: https://pfocr.wikipathways.org/figures/PMC3222593__F2.html
